# Lymphangioleiomyomatosis

Organism: Homo sapiens
Source: Enrichr library MAGMA Drugs and Diseases
Set type: genes mapped to variants associated with a trait
Resource: https://github.com/nybell/drugsets/tree/main/DATA/GENESETS

Genes (57):
ABCB1 ABCG2 AKT1 APC AR BAX CTLA4 CYP3A5 DCN DDC DDIT3 EGFR EIF4E EML4 ERBB2 FBXW7 FGF2 FGFR1 FKBP1A FKBP4 FLCN HRAS IGFBP1 IL10 IL15
IL17A IL7 ITGAL JAK2 KRAS MAPK10 MCL1 MMP1 MTOR NF1 NFE2L2 NOS1 NR1I2 OPRK1 PGR PIK3CA PIM1 PLAU POR PRKAA1 PTEN RB1 RBL2 RHEB RPS6KB1
STK11 TCF7L2 TGM2 TP53 TSC1 UGT1A8 WT1
